GO term: heme A biosynthetic process
Species: Rattus norvegicus
Database: Gene Ontology annotations
Description: The chemical reactions and pathways resulting in the formation of heme A, a derivative of heme found in cytochrome aa3.
Identifier: GO:0006784
Synonyms: haem A biosynthesis; haem A biosynthetic process; heme A anabolism; heme A biosynthesis; heme A formation; heme A synthesis
Parent terms: is a heme biosynthetic process
Aspect: biological process
Evidence codes: IBA biological aspect of ancestor; IEA electronic annotation; ISO sequence orthology

Genes annotated directly (5):
- Cox10 (cytochrome c oxidase assembly factor heme A:farnesyltransferase COX10): acts upstream of or within, ISO | involved in, IBA; IEA; ISO
- Cox15 (cytochrome c oxidase assembly factor COX15): involved in, IEA; IBA; ISO
- Hmbs (hydroxymethylbilane synthase): involved in, ISO
- Urod (uroporphyrinogen decarboxylase): involved in, ISO
- Fech (ferrochelatase): involved in, ISO

Genes annotated directly: involved in, IEA; ISO (5):
- Uros (uroporphyrinogen III synthase)
- Ppox (protoporphyrinogen oxidase)
- Alas1 (5'-aminolevulinate synthase 1)
- Alad (aminolevulinate dehydratase)
- Cpox (coproporphyrinogen oxidase)
